Disease: developmental and epileptic encephalopathy 112
Species: Mus musculus
Database: Alliance of Genome Resources disease annotations
Description: A developmental and epileptic encephalopathy that is characterized by a wide range of seizure types, including focal and generalized seizures and that has material basis in heterozygous mutation in the KCNH5 gene on chromosome 14q23.
Identifier: DOID:0051084
Synonyms: DEE112; KCNH5-related disorder
Parent terms: is a autosomal dominant disease; is a developmental and epileptic encephalopathy
Evidence codes: IEA electronic annotation

Associated genes (1):
- Kcnh5 (potassium voltage-gated channel, subfamily H (eag-related), member 5): implicated via orthology, IEA based on KCNH5 (Hsa)
